Set: diffuse cerebral atrophy
Species: Homo sapiens
Database: Harmonizome dataset HPO Gene-Disease Associations
Description: Diffuse unlocalised atrophy affecting the cerebrum. (Human Phenotype Ontology, HP_0002506)
Link: http://compbio.charite.de/hpoweb/showterm?id=HP:0002506
Set type: phenotype
Association: gene-phenotype associations by mapping disease genes to disease phenotypes
Measurement: association by data aggregation

Genes (7):
BTD, CTSF, FMR1, GALC, GLB1, MED17, TBP
